# anisomycin

Organism: Homo sapiens
Source: Harmonizome dataset Phosphosite Textmining Biological Term Annotations
Set type: biological term
Association: protein-biological term associations by occurrence of biological term in abstracts of publications describing phosphosite on protein
Measurement: association by text-mining

Genes (72):
NTRK2, AGO2, AKT1, KRT8, RCSD1, APLP2, CRYAB, H3-3B, EIF4G1, NR4A1, ATF2, STAT3, FGFR1, MDM2, MKNK1, AGER, PLA2G4A, TAB1, EIF4EBP1, H3C1, GRIA1, CASP9, GRIA2, MAP3K1, CDC37,
RPS6KA4, RBM17, SCN10A, TSC2, JDP2, BCL2, MAPK14, IRS2, CREB1, WWOX, EEF2, ATF1, BAD, EEF2K, MAPK9, RPS6KA5, IRS1, ALOX5, CAMK1, MAPK1, MAPK3, CDC25B, MAPK15, MAPK8, MAP2K4,
FOXO1, MAPT, SRF, KCNJ3, EIF4E, MOK, RPS6KB1, MTOR, JUN, TP53, HBEGF, SCN8A, MYB, MKNK2, RARA, KIT, HMGN1, RPTOR, RTN4, ADAM17, PIAS2, APP
